Organism: Rattus norvegicus
Source: Gene Ontology annotations
Aspect: molecular function
Evidence codes: IBA biological aspect of ancestor; IDA direct assay; IEA electronic annotation; ISO sequence orthology

Genes annotated directly (2):
- Pnp: enables, IDA PMID:15532538; IDA PMID:1834379; IEA; IBA; 1 more
- Lacc1 (laccase domain containing 1): enables, IEA; ISO

Further genes annotated to more specific terms (1):
- Mtap

GO term: purine-nucleoside phosphorylase activity
Catalysis of the reaction: purine nucleoside + phosphate = purine + alpha-D-ribose 1-phosphate.
Identifier: GO:0004731
Parent terms: is a pentosyltransferase activity
Child terms with annotated genes: S-methyl-5-thioadenosine phosphorylase activity (2); guanosine phosphorylase activity (2)
